# HS611T

Organism: Homo sapiens
Source: Harmonizome dataset CCLE Cell Line Gene CNV Profiles
Set type: cell line
Association: gene-cell line associations by copy number variation of gene across cell lines
Measurement: copy number variation by microarray

disease: lymphoma; Hodgkins disease (Cell Line Ontology, CLO_0004025)

High copy number (2):
- JARID2 (jumonji and AT-rich interaction domain containing 2)
- BANP (BTG3 associated nuclear protein)

Low copy number (14):
- GRAP2 (GRB2 related adaptor protein 2)
- ALX4 (ALX homeobox 4)
- FBXW8 (F-box and WD repeat domain containing 8)
- FAM153B (family with sequence similarity 153 member B)
- HCLS1 (hematopoietic cell-specific Lyn substrate 1)
- LOC642846 (DEAD/H (Asp-Glu-Ala-Asp/His) box polypeptide 11-like)
- CHST6 (carbohydrate sulfotransferase 6)
- TTLL5 (tubulin tyrosine ligase like 5)
- LCE1C (late cornified envelope 1C)
- REXO6P (RNA exonuclease 6, pseudogene)
- PSG2 (pregnancy specific beta-1-glycoprotein 2)
- SORCS2 (sortilin related VPS10 domain containing receptor 2)
- SYNE1 (spectrin repeat containing nuclear envelope protein 1)
- TBC1D5 (TBC1 domain family member 5)
